# ZBTB22 (zinc finger and BTB domain containing 22)

Organism: Homo sapiens
Source: DoRothEA, low-confidence levels D and E
Confidence scale: A (highest, curated) to E (lowest, predicted from motifs or co-expression)

Confidence E, positive mode of regulation (443):
AAMP, ABCC6, ABCE1, ABHD14B, ABR, ACSF2, ACTR1B, ADCK2, ADPRS, AGBL5, AGO1, AGRN, AHI1, AKIP1, AKR7A2, AKT1S1, ALDH3A2, ALKBH4, AMBRA1, AMFR, AP2M1, AP5S1, APH1A, APH1B, APOBEC3F,
ARAF, ARF5, ARFGAP2, ARHGAP1, ARHGAP35, ARID1A, ATF6B, ATP11C, ATP6AP1, ATP6V0D1, ATP6V0E2, ATXN7L3, AZIN2, B3GALT4, B3GNT9, BAG6, BCAS3, BCL7A, BLOC1S4, BOLA1, BTBD9, BTD, C11orf68, C14orf93, C16orf86,
C20orf96, C22orf46P, C2orf68, C6orf47, C8orf58, C8orf82, CACFD1, CAPN1, CBX6, CCDC102A, CCDC127, CCDC71, CCDC97, CD151, CDC42BPG, CDK8, CES2, CHAF1A, CHD8, CHMP1A, CHST14, CLSTN1, CNPPD1, COMT, COPS7A,
COQ8B, CREBBP, CTBP1, CTDSP1, CTDSPL, CTF1, CTNNBIP1, CUEDC1, CUEDC2, CUL7, CUTA, CYB5D2, CYB5R1, CYS1, CYTH2, DAG1, DALRD3, DCAF11, DCTD, DCTN2, DDA1, DENND1A, DGCR2, DLG3, DNAJC25,
DNAJC30, DNAL4, DNASE1L1, DNASE2, DOK4, DVL2, DYRK1B, EDC3, EHMT2, EIF2S1, EMC10, EML2, EPB41L1, ERBB2, ERGIC1, ERGIC3, ERMAP, ERP29, EXOC7, EXTL3, FAM117A, FAM168A, FAM53B, FARSB, FBXL14,
FBXL19, FBXO27, FIZ1, FN3KRP, FOXRED2, FRAT1, FZR1, GART, GBA1, GET3, GHDC, GLB1, GLG1, GLMP, GMIP, GNB1, GPANK1, GPATCH3, GPR137, GRN, GUCD1, HAGH, HDAC11, HECTD3, HEXIM1,
HPS6, HSPD1, HYCC1, IFI27L1, IGF2R, ING4, INKA1, IPO5, IQCN, IQSEC2, IRF2BP1, ITGA3, JUP, KAT5, KDM4A, KEAP1, KIAA0319L, KIAA2013, KLC4, KLHDC3, LAMB2, LAMP1, LARP4, LASP1, LCMT2,
LGMN, LHPP, LLGL1, LRFN3, LRP10, LRP5, LRRC61, LSM14B, LSR, LZTS3, MAGED2, MAGEF1, MAK16, MAML3, MAN2B2, MAPK3, MARCHF8, MARCHF9, MEAK7, MED11, MED22, MED29, MED9, MEGF8, MEX3D,
MICU1, MIEF2, MINDY1, MKRN1, MOSPD3, MPND, MRPL2, MRPL43, MRPL49, MTA3, MTRR, MVB12B, MXD4, N4BP1, NAA50, NAGPA, NELFB, NEO1, NFIX, NFRKB, NHLRC4, NICN1, NIPSNAP1, NLRX1, NOP58,
NUDCD3, OGFOD3, ORMDL3, OTUD5, OTUD6B, PAF1, PAK4, PAOX, PBXIP1, PDAP1, PDCD5, PDK2, PELI3, PET100, PEX11B, PEX11G, PEX14, PEX26, PGAP3, PGPEP1, PHETA2, PICALM, PIGS, PIP4K2B, PIP4K2C,
PJA1, PLCD1, PMVK, PNMA1, POFUT1, POLR2A, PPP1R26, PRDX5, PRMT2, PRR12, PRXL2B, PSAP, PSKH1, PTK7, PUF60, PYM1, RAB1B, RAB35, RAB5B, RABGGTB, RANBP3, RBM15B, RETREG2, RETREG3, RETSAT,
RGP1, RHNO1, RIC8A, RNF121, RNF167, RNF187, RNF215, RNF220, RNF26, RNF40, RPF2, RPP25L, RPTOR, RPUSD1, RRAGA, RTN2, RUSC1, SACK1H, SAMD4A, SAP130, SBK1, SCAMP4, SCRN2, SELENBP1, SF3B4,
SIRT3, SLC25A23, SLC25A32, SLC27A1, SLC30A7, SLC35A4, SLC35B2, SLC44A2, SLC48A1, SMARCAL1, SMARCB1, SMIM10L2B, SMPD1, SNAP47, SNRNP35, SNX12, SNX17, SNX21, SP2, SPACA9, SPPL3, SPRYD3, SPTBN2, SREBF2, SSH3,
STK16, STRIP1, STX10, SUFU, SUMF1, SUOX, SUPT4H1, TAB1, TADA3, TAF1D, TAF6, TAF6L, TBC1D13, TBC1D22A, TBC1D25, TBCC, TCF19, TCTA, TESK2, TEX264, THRA, THTPA, TIGD5, TKFC, TLE5,
TMED1, TMED4, TMEM102, TMEM115, TMEM127, TMEM185A, TMEM203, TMEM250, TMEM80, TMEM86A, TMEM9, TMUB2, TNFSF13, TNIP1, TOMM22, TOR2A, TPRG1L, TRAPPC1, TRAPPC6A, TRIM41, TRIP6, TRMT2B, TSEN34, TSLIG3C, TSR2,
TST, TTC34, TWF2, TYSND1, UAP1, UBA1, UBA5, UBE2D1, UBE2D3, UBE2I, UBL4A, UBTF, UFC1, UNC93B1, UROD, USF2, USP15, USP19, USP22, USP45, USP5, VAC14, VAT1, VMA22, VMAC,
VPS26B, VPS51, VPS52, VSIG10, WDR83OS, WDTC1, WIPI2, WWOX, XRCC1, YIPF3, YJU2, ZBED1, ZBED3, ZBTB12, ZBTB14, ZBTB42, ZBTB45, ZBTB47, ZBTB7A, ZC3H15, ZC3H4, ZC3H7B, ZCCHC3, ZDHHC7, ZER1,
ZFP64, ZFPL1, ZMAT5, ZMYM3, ZNF213, ZNF362, ZNF48, ZNF497, ZNF512B, ZNF517, ZNF628, ZNF687, ZNF740, ZNF768, ZNF821, ZNF837, ZSCAN2, ZSWIM9
